NONHSAG003394
Homo sapiens, miEAA, NPInter mature

microRNAs (8):
hsa-miR-221-3p, hsa-miR-5688, hsa-miR-495-3p, hsa-miR-28-3p, hsa-miR-1224-3p, hsa-miR-330-3p, hsa-miR-181b-3p, hsa-miR-4262
